# dCTP diphosphatase activity

Organism: Homo sapiens
Source: Gene Ontology annotations
Aspect: molecular function
Evidence codes: IBA biological aspect of ancestor; IDA direct assay; IEA electronic annotation

Catalysis of the reaction: dCTP + H2O = dCMP + H+ + diphosphate.

Genes annotated directly (1):
- DCTPP1 (dCTP pyrophosphatase 1): enables, IDA PMID:24467396; IEA; IBA

Identifier: GO:0047840
Synonyms: dCTP pyrophosphatase activity
Parent terms: is a nucleoside triphosphate diphosphatase activity
